microRNA set: GO0016242 negative regulation of macroautophagy
Species: Homo sapiens
Database: miEAA, miRWalk GO mature

microRNAs (12):
hsa-miR-99a-5p hsa-miR-877-3p hsa-miR-744-5p hsa-miR-99b-5p hsa-miR-7-5p hsa-miR-100-5p hsa-miR-144-3p hsa-miR-335-5p hsa-let-7a-5p hsa-miR-16-5p hsa-miR-181b-5p hsa-miR-33a-5p
